Organism: Mus musculus
Source: Mouse Genome Informatics, Mammalian Phenotype annotations of single-gene genotypes

Genes whose perturbation gives this phenotype (117):
- Tlr3 (toll-like receptor 3): Tlr3<tm1Aki>/Tlr3<tm1Aki> PMID:12960379
- Dock8 (dedicator of cytokinesis 8): Dock8<tm1Ysfk>/Dock8<tm1Ysfk> PMID:22461490
- Pdcd1lg2 (programmed cell death 1 ligand 2): Pdcd1lg2<tm2Shr>/Pdcd1lg2<tm2Shr> PMID:16606670
- Traf4 (TNF receptor associated factor 4): Traf4<tm1Mrio>/Traf4<tm1Mrio> PMID:18284467
- Igha (immunoglobulin heavy constant alpha): Igha<tm1Grh>/Igha<tm1Grh> PMID:11123296
- Cmklr1 (chemerin chemokine-like receptor 1): Cmklr1<tm1Dgen>/Cmklr1<tm1Dgen> PMID:19841182
- Rigi (RNA sensor RIG-I): Rigi<tm1Aki>/Rigi<tm1Aki> PMID:16625202
- Cd200r1 (CD200 receptor 1): Cd200r1<tm1.1Rmgo>/Cd200r1<tm1.1Rmgo> PMID:18424714
- Ccr7 (C-C motif chemokine receptor 7): Ccr7<tm1Rfor>/Ccr7<tm1Rfor> PMID:10520991; Ccr7<tm1Rfor>/Ccr7<tm1Rfor> PMID:18451854; Ccr7<tm1Rfor>/Ccr7<tm1Rfor> PMID:22538615
- Sucnr1 (succinate receptor 1): Sucnr1<tm1Dgen>/Sucnr1<tm1Dgen> PMID:18820681
- Il2rg (interleukin 2 receptor, gamma chain): Il2rg<tm1Wjl>/Il2rg<tm1Wjl> PMID:16020505
- Rxra (retinoid X receptor alpha): Rxra<pke>/Rxra<pke> PMID:16259011
- Tlr9 (toll-like receptor 9): Tlr9<tm1Aki>/Tlr9<tm1Aki> PMID:11130078; Tlr9<tm1Aki>/Tlr9<tm1Aki> PMID:14563635
- Foxp3 (forkhead box P3): Foxp3<tm3(HBEGF/GFP)Ayr>/Foxp3<tm3(HBEGF/GFP)Ayr> PMID:17136045
- Eif2ak4 (eukaryotic translation initiation factor 2 alpha kinase 4): Eif2ak4<tm1.2Dron>/Eif2ak4<tm1.2Dron> PMID:17343295
- Fscn1 (fascin actin-bundling protein 1): Fscn1<Gt(OST124903)Lex>/Fscn1<Gt(OST124903)Lex> PMID:21263068
- Bcl10 (B cell leukemia/lymphoma 10): Bcl10<tm1Mak>/Bcl10<tm1Mak> PMID:16862125; Bcl10<tm1Swm>/Bcl10<tm1Swm> PMID:17486093
- Flt3 (FMS-like tyrosine kinase 3): Flt3<m1Btlr>/Flt3<m1Btlr> PMID:20457904
- Il1rl2 (interleukin 1 receptor-like 2): Il1rl2<tm1Hblu>/Il1rl2<tm1Hblu> PMID:28176791
- Cx3cr1 (C-X3-C motif chemokine receptor 1): Cx3cr1<tm1Litt>/Cx3cr1<tm1Litt> PMID:15653504
- Rgs1 (regulator of G-protein signaling 1): Rgs1<tm1Jhk>/Rgs1<tm1Jhk> PMID:15100254
- Stk4 (serine/threonine kinase 4): Stk4<tm1.1Kina>/Stk4<tm1.1Kina> PMID:19339990
- Tirap (toll-interleukin 1 receptor (TIR) domain-containing adaptor protein): Tirap<tm1Medz>/Tirap<tm1Medz> PMID:12447442; Tirap<tm1Aki>/Tirap<tm1Aki> PMID:16461338
- Hrh4 (histamine receptor H4): Hrh4<tm1Lex>/Hrh4<tm1Lex> PMID:16709868
- Was (Wiskott-Aldrich syndrome): Was<tm1Sbs>/Was<tm1Sbs> PMID:19805221; Was<tm1Itl>/Was<tm1Itl> PMID:19805221; Was<tm1Itl>/Y PMID:19805221; 3 more
- Mycl (Mycl proto-oncogene, bHLH transcription factor): Mycl<tm1.1Kmm>/Mycl<tm1.1Kmm> PMID:24509714
- Fgl2 (fibrinogen-like protein 2): Fgl2<tm1Pam>/Fgl2<tm1Pam> PMID:18097026
- Adora2b (adenosine A2b receptor): Adora2b<tm1Dgen>/Adora2b<tm1Dgen> PMID:18559975
- Arhgef5 (Rho guanine nucleotide exchange factor 5): Arhgef5<tm1.1Dwu>/Arhgef5<tm1.1Dwu> PMID:19713215
- Cx3cl1 (C-X3-C motif chemokine ligand 1): Cx3cl1<tm1.1Yono>/Cx3cl1<tm1.1Yono> PMID:30675063
- Trpm4 (transient receptor potential cation channel, subfamily M, member 4): Trpm4<tm1.1Knt>/Trpm4<tm1.1Knt> PMID:18758465
- Tlr5 (toll-like receptor 5): Tlr5<tm1Flv>/Tlr5<tm1Flv> PMID:16891416
- Ighg2c (immunoglobulin heavy constant gamma 2C): Ighg2c<em1Wliu>/Ighg2c<em1Wliu> PMID:35133976
- Azi2 (5-azacytidine induced gene 2): Azi2<tm1Aki>/Azi2<tm1Aki> PMID:23610142
- Slc7a11 (solute carrier family 7 (cationic amino acid transporter, y+ system), member 11): Slc7a11<m1Mtka>/Slc7a11<m1Mtka> PMID:20308543
- Gadd45b (growth arrest and DNA-damage-inducible 45 beta): Gadd45b<tm1Flv>/Gadd45b<tm1Flv> PMID:14691480
- Ifih1 (interferon induced with helicase C domain 1): Ifih1<tm1Aki>/Ifih1<tm1Aki> PMID:16625202
- Ido1 (indoleamine 2,3-dioxygenase 1): Ido1<tm1Alm>/Ido1<tm1Alm> PMID:17343295
- Ada (adenosine deaminase): Ada<tm1Mw>/Ada<tm1Mw> PMID:18559975
- Tank (TRAF family member-associated Nf-kappa B activator): Tank<tm1Aki>/Tank<tm1Aki> PMID:19668221
- Unc93b1 (unc-93 homolog B1, TLR signaling regulator): Unc93b1<tm1(KOMP)Vlcg>/Unc93b1<tm1(KOMP)Vlcg> PMID:24778236
- Cln3 (CLN3 lysosomal/endosomal transmembrane protein, battenin): Cln3<tm1Nbm>/Cln3<tm1Nbm> PMID:27101989
- Irak3 (interleukin-1 receptor-associated kinase 3): Irak3<tm1Flv>/Irak3<tm1Flv> PMID:24696448
- Il21r (interleukin 21 receptor): Il21r<tm1Day>/Il21r<tm1Day> PMID:19075398
- Myd88 (myeloid differentiation primary response gene 88): Myd88<tm1Aki>/Myd88<tm1Aki> PMID:12447442; Myd88<tm1Aki>/Myd88<tm1Aki> PMID:16461338; Myd88<tm1Aki>/Myd88<tm1Aki> PMID:16625202; 1 more
- Lgals3 (lectin, galactose binding, soluble 3): Lgals3<tm1Ftl>/Lgals3<tm1Ftl> PMID:16723706
- Jak3 (Janus kinase 3): Jak3<tm1Ljb>/Jak3<tm1Ljb> PMID:16020505
- Xcr1 (chemokine (C motif) receptor 1): Xcr1<tm1Dgen>/Xcr1<tm1Dgen> PMID:19913446
- Havcr1 (hepatitis A virus cellular receptor 1): Havcr1<tm1Kuch>/Havcr1<tm1Kuch> PMID:22773818
- Ticam1 (TIR domain containing adaptor molecule 1): Ticam1<tm1Aki>/Ticam1<tm1Aki> PMID:21760953
- Tyrobp (TYRO protein tyrosine kinase binding protein): Tyrobp<tm1Ttk>/Tyrobp<tm1Ttk> PMID:16715077
- Rhbdd3 (rhomboid domain containing 3): Rhbdd3<tm1Caox>/Rhbdd3<tm1Caox> PMID:23610400
- St6gal1 (beta galactoside alpha 2,6 sialyltransferase 1): St6gal1<tm1Jxm>/St6gal1<tm1Jxm> PMID:18354178
- Map4k1 (mitogen-activated protein kinase kinase kinase kinase 1): Map4k1<tm1Ssaw>/Map4k1<tm1Ssaw> PMID:19414772
- Traf6 (TNF receptor-associated factor 6): Traf6<tm1Ywc>/Traf6<tm1Ywc> PMID:14499111
- Tlr2 (toll-like receptor 2): Tlr2<tm1Aki>/Tlr2<tm1Aki> PMID:16461338
- Ifng (interferon gamma): Ifng<tm1Ts>/Ifng<tm1Ts> PMID:16818748
- F11r (F11 receptor): F11r<tm1.1Dej>/F11r<tm1.1Dej> PMID:15343392
- Il15 (interleukin 15): Il15<tm1Imx>/Il15<tm1Imx> PMID:16020505
- Ctse (cathepsin E): Ctse<C57BL/6JOlaHsd>/Ctse<C57BL/6JOlaHsd> PMID:18000662
- Sting1 (stimulator of interferon response cGAMP interactor 1): Sting1<gt>/Sting1<gt> PMID:23989956
- Tlr7 (toll-like receptor 7): Tlr7<tm1Aki>/Tlr7<tm1Aki> PMID:16461338
- Cd40 (CD40 antigen): Cd40<tm1Kik>/Cd40<tm1Kik> PMID:14670300
- Lpar2 (lysophosphatidic acid receptor 2): Lpar2<tm1Dgen>/Lpar2<tm1Dgen> PMID:22427635
- Gpnmb (glycoprotein (transmembrane) nmb): Gpnmb<tm1Ari>/Gpnmb<tm1Ari> PMID:24936834
- Cgas (cyclic GMP-AMP synthase): Cgas<tm1a(EUCOMM)Hmgu>/Cgas<tm1a(EUCOMM)Hmgu> PMID:23989956
- Batf3 (basic leucine zipper transcription factor, ATF-like 3): Batf3<tm1Kmm>/Batf3<tm1Kmm> PMID:19008445
- Zbtb46 (zinc finger and BTB domain containing 46): Zbtb46<tm1Kmm>/Zbtb46<tm1Kmm> PMID:22615127
- Mmp14 (matrix metallopeptidase 14 (membrane-inserted)): Mmp14<tm1Ktry>/Mmp14<tm1Ktry> PMID:18762577
- Plcg2 (phospholipase C, gamma 2): Plcg2<tm1Jni>/Plcg2<tm1Jni> PMID:20111715
- Samsn1 (SAM domain, SH3 domain and nuclear localization signals, 1): Samsn1<tm1Xyw>/Samsn1<tm1Xyw> PMID:19923443
- Hsp90aa1 (heat shock protein 90, alpha (cytosolic), class A member 1): Hsp90aa1<tm1.1Udon>/Hsp90aa1<tm1.1Udon> PMID:21930907
- Capg (capping actin protein, gelsolin like): Capg<tm1Djk>/Capg<tm1Djk> PMID:14573680
- Ccr6 (C-C motif chemokine receptor 6): Ccr6<tm1.1Jmf>/Ccr6<tm1.1Jmf> PMID:19662682
- Ifnar1 (interferon (alpha and beta) receptor 1): Ifnar1<tm1Agt>/Ifnar1<tm1Agt> PMID:12960379
- Chi3l1 (chitinase 3 like 1): Chi3l1<tm1Eli>/Chi3l1<tm1Eli> PMID:19414556
- Malt1 (MALT1 paracaspase): Malt1<tm1Mak>/Malt1<tm1Mak> PMID:16862125
- Sema3a (sema domain, immunoglobulin domain (Ig), short basic domain, secreted, (semaphorin) 3A): Sema3a<tm1.1Tyag>/Sema3a<tm1.1Tyag> PMID:20512151
- Mir155 (microRNA 155): Mir155<tm1.1Brd>/Mir155<tm1.1Brd> PMID:17463290
- Nlrp3 (NLR family, pyrin domain containing 3): Nlrp3<tm1Wstr>/Nlrp3<+> PMID:19501001
- Adam17 (a disintegrin and metallopeptidase domain 17): Adam17<tm1Ckww>/Adam17<tm1Ckww> PMID:18762577
- Skap2 (src family associated phosphoprotein 2): Skap2<Gt(VICTR20)21Lex>/Skap2<Gt(VICTR20)21Lex> PMID:19369640
- Sigirr (single immunoglobulin and toll-interleukin 1 receptor (TIR) domain): Sigirr<tm1Mant>/Sigirr<tm1Mant> PMID:14993616
- Fpr2 (formyl peptide receptor 2): Fpr2<tm1.2Jimw>/Fpr2<tm1.2Jimw> PMID:20200280; Fpr2<tm1.2Jimw>/Fpr2<tm1.2Jimw> PMID:23603910
- Rras (RAS oncogene related): Rras<tm1Itl>/Rras<tm1Itl> PMID:22174156
- Rassf5 (Ras association (RalGDS/AF-6) domain family member 5): Rassf5<tm1Kina>/Rassf5<tm1Kina> PMID:15361866
- Arih2 (ariadne RBR E3 ubiquitin protein ligase 2): Arih2<tm1Mak>/Arih2<tm1Mak> PMID:23179078
- Rel (Rel proto-oncogene, NFKB subunit): Rel<tm1Hcl>/Rel<tm1Hcl> PMID:14568969
- Map3k14 (mitogen-activated protein kinase kinase kinase 14): Map3k14<aly>/Map3k14<aly> PMID:17060023
- Gpr31b (G protein-coupled receptor 31, D17Leh66b region): Gpr31b<tm1Ktak>/Gpr31b<tm1Ktak> PMID:30675063
- Lyn (Lyn proto-oncogene, Src family tyrosine kinase): Lyn<tm1Sor>/Lyn<tm1Sor> PMID:23940344
- Nlrp10 (NLR family, pyrin domain containing 10): Nlrp10<tm1Seis>/Nlrp10<tm1Seis> PMID:22538615
- Pla2g2d (phospholipase A2, group IID): Pla2g2d<tm1.1Mhg>/Pla2g2d<tm1.1Mhg> PMID:23690440
- Mavs (mitochondrial antiviral signaling protein): Mavs<tm1Zjc>/Mavs<tm1Zjc> PMID:16713980; Mavs<tm1Aki>/Mavs<tm1Aki> PMID:20140199
- Mmp9 (matrix metallopeptidase 9): Mmp9<tm1Tvu>/Mmp9<tm1Tvu> PMID:12847275
- Marco (macrophage receptor with collagenous structure): Marco<tm1Spt>/Marco<tm1Spt> PMID:23840879
- Nrp1 (neuropilin 1): Nrp1<tm1Ddg>/Nrp1<tm1Ddg> PMID:20512151
- Ptx3 (pentraxin related gene): Ptx3<tm1Mant>/Ptx3<tm1Mant> PMID:12432394
- Oxsr1 (oxidative-stress responsive 1): Oxsr1<tm1.1Arte>/Oxsr1<+> PMID:22648948
- Cd302 (CD302 antigen): Cd302<tm1.1Dnjh>/Cd302<tm1.1Dnjh> PMID:27316686
- Plxna1 (plexin A1): Plxna1<tm1Kik>/Plxna1<tm1Kik> PMID:16715077; Plxna1<tm1Kik>/Plxna1<tm1Kik> PMID:20512151
- Card9 (caspase recruitment domain family, member 9): Card9<tm1Jrld>/Card9<tm1Jrld> PMID:16862125; Card9<tm1Tks>/Card9<tm1Tks> PMID:17486093
- Runx3 (runt related transcription factor 3): Runx3<tm1Yg>/Runx3<tm1Yg> PMID:14765120
- Scarf1 (scavenger receptor class F, member 1): Scarf1<tm1Tkms>/Scarf1<tm1Tkms> PMID:23892722
- Apoe (apolipoprotein E): Apoe<tm1Unc>/Apoe<tm1Unc> PMID:17296788
- Ccl2 (C-C motif chemokine ligand 2): Ccl2<tm1.1Tyos>/Ccl2<tm1.1Tyos> PMID:23603910
- Sell (selectin, lymphocyte): Sell<tm1Pest>/Sell<tm1Pest> PMID:8976188
- Nfkb1 (nuclear factor of kappa light polypeptide gene enhancer in B cells 1, p105): Nfkb1<tm1Bal>/Nfkb1<tm1Bal> PMID:14568969
- Ptpn22 (protein tyrosine phosphatase, non-receptor type 22 (lymphoid)): Ptpn22<tm1.1Kas>/Ptpn22<tm1.1Kas> PMID:21841778
- Ciita (class II transactivator): Ciita<tm1Ccum>/Ciita<tm1Ccum> PMID:15661876
- Ccl22 (C-C motif chemokine ligand 22): Ccl22<tm1(KOMP)Vlcg>/Ccl22<tm1(KOMP)Vlcg> PMID:27195186
- Snx8 (sorting nexin 8): Snx8<tm1Hbsh>/Snx8<tm1Hbsh> PMID:29180417
- Clec7a (C-type lectin domain family 7, member a): Clec7a<tm1Yiw>/Clec7a<tm1Yiw> PMID:17159982; Clec7a<tm1Yiw>/Clec7a<tm1Yiw> PMID:17486093
- Vamp8 (vesicle-associated membrane protein 8): Vamp8<tm1Hong>/Vamp8<tm1Hong> PMID:18292538
- Cd274 (CD274 antigen): Cd274<tm1Lpc>/Cd274<tm1Lpc> PMID:19710456
- H2-Ab1 (histocompatibility 2, class II antigen A, beta 1): H2-Ab1<b-tm1.1Sish>/H2-Ab1<b-tm1.1Sish> PMID:19917682; H2-Ab1<b-tm1Wug>/H2-Ab1<b-tm1Wug> PMID:23772037
- Peli3 (pellino 3): Peli3<tm1.1Arte>/Peli3<tm1.1Arte> PMID:23042151

Further genes annotated to more specific terms (44):
Ahr, Ccr2, Ccrl2, Cd1d1, Cd68, Cd74, Clec1a, Clec9a, Csf1, Csf1r, Fcer1g, Fcgr1, Fcgr3, Flt3l, Hpse, Il10, Il13, Il17a, Il4, Il6st, Klra17, Lilrb4a, Map3k8, Marchf1, Mitf,
Pacsin1, Plet1, Psmb8, Ptger4, Rab43, Sema4a, Serpinb9, Siglech, Sirpa, Slamf9, Syk, Tap1, Tapbp, Tarm1, Tnfrsf11b, Tnfsf4, Tub, Xpa, Zdhhc2

Phenotype: abnormal dendritic cell physiology
any functional anomaly of the immunocompetent cells of the lymphoid and hemopoietic systems and skin, which function to process antigens and present them to T cells, thus stimulating cellular immunity
Identifier: MP:0002376
Synonyms: abnormal dendritic cell function; abnormal interdigitating reticular cell physiology
Parent terms: is a abnormal professional antigen presenting cell physiology
Child terms with annotated genes: abnormal dendritic cell antigen presentation (39); abnormal Langerhans cell physiology (16); abnormal plasmacytoid dendritic cell physiology (12); abnormal dendritic cell apoptosis (1); abnormal dendritic cell migration (13)
